# Dnah8

Organism: Mus musculus
Source: miEAA, NPInter mature

microRNAs (2):
mmu-miR-320-3p mmu-miR-6240
